# Reduced tissue medium-chain acyl-CoA dehydrogenase activity

Organism: Homo sapiens
Source: Human Phenotype Ontology gene annotations

Concentration or activity of medium-chain acyl-CoA dehydrogenase (EC 1.3.8.7;MCAD) in tissues is below the lower limit of normal.

Genes with this phenotype in their diseases (1):
- ACADM (acyl-CoA dehydrogenase medium chain): medium chain acyl-CoA dehydrogenase deficiency (OMIM:201450, 3/3)

Identifier: HP:6000356
Synonyms: Reduced MCAD activity in cultured fibroblasts; Reduced medium-chain acyl-CoA dehydrogenase activity in cultured fibroblasts
Parent terms: is a Abnormal tissue enzyme concentration or activity
